cytoplasmic stress granule
Xenopus laevis, Gene Ontology annotations

A dense aggregation in the cytosol composed of proteins and RNAs that appear when the cell is under stress.

Identifier: GO:0010494
Synonyms: cytoplasmic mRNP granule; stress granule
Parent terms: is a cytoplasmic ribonucleoprotein granule
Aspect: cellular component
Evidence codes: IEA electronic annotation; ISS sequence or structural similarity

Genes annotated directly (5):
- fmr1.S (fragile X messenger ribonucleoprotein 1 S homeolog): is active in, ISS | located in, IEA
- fmr1.L (fragile X messenger ribonucleoprotein 1 L homeolog): is active in, ISS | located in, IEA
- ogfod1.L (2-oxoglutarate and iron dependent oxygenase domain containing 1 L homeolog): located in, ISS
- cirbp.L (cold inducible RNA binding protein L homeolog): located in, ISS
- rc3h1.L (ring finger and CCCH-type domains 1 L homeolog): located in, ISS

Genes annotated directly: located in, IEA (42):
ythdf1.S, fxr1.S, habp4.S, lin28a.L, ythdf2.S, dazap2.S, lsm14a.L, pkp1.L, mcrip2.L, eif2s1.S, rbpms.L, rbpms.S, ddx1.L, ythdf2.L, ythdf1.L, mcrip1.L, eif3b.S, g3bp1.S, fxr1.L, g3bp2.S, dazap2.L, casc3.L, ythdf3.S, csde1.S, habp4.L,
rbpms2.L, tial1.S, pkp1.S, lsm14a.S, eif2s1.L, ythdf3.L, g3bp1.L, ddx3x.S, mcrip2.S, csde1.L, tia1.L, dhx36.S, dhx36.L, mcrip1.S, tial1.L, casc3.S, g3bp2.L

Genes annotated directly: located in, ISS; IEA (4):
- eif3b.L (eukaryotic translation initiation factor 3 subunit B L homeolog)
- lin28a.S (lin-28 homolog A S homeolog)
- rbpms2.S (RNA binding protein with multiple splicing 2 S homeolog)
- vcp.S (valosin containing protein S homeolog)
